# N-acetylneuraminate biosynthetic process

Organism: Homo sapiens
Source: Gene Ontology annotations
Aspect: biological process
Evidence codes: IBA biological aspect of ancestor; IDA direct assay; IEA electronic annotation; IMP mutant phenotype

The chemical reactions and pathways resulting in the formation of N-acetylneuraminate, the anion of 5-(acetylamino)-3,5-dideoxy-D-glycero-D-galacto-non-3-ulosonic acid.

Genes annotated directly (3):
- GNE (glucosamine (UDP-N-acetyl)-2-epimerase/N-acetylmannosamine kinase): involved in, IMP PMID:14707127; IMP PMID:31121216; IEA
- NANP (N-acetylneuraminic acid phosphatase): involved in, IDA PMID:16237198; IBA
- NANS (N-acetylneuraminate synthase): involved in, IMP PMID:31121216

Identifier: GO:0046380
Synonyms: N-acetylneuraminate anabolism; N-acetylneuraminate biosynthesis; N-acetylneuraminate formation; N-acetylneuraminate synthesis
Parent terms: is a N-acetylneuraminate metabolic process; is a amino sugar biosynthetic process; is a carboxylic acid biosynthetic process
